Organism: Homo sapiens
Source: Enrichr library Transcription Factor PPIs
Set type: proteins that physically interact with the named protein or belong to its complex

Genes (38):
SUMO1, SP1, HDAC8, RBBP4, REST, WHR1, RELA, TP53, HDAC1, GCH1, CSNK2A1, TFAP4, SIN3A, UBE2I, CREBBP, MAPK1, PIAS1, CRX, E2F1, GABPA, CSNK2A2, HDAC2, YY1, ESR1, ZBTB7B,
UBC, RB1, MAPK3, EP300, MECP2, ZBTB7A, DNMT1, SP4, SFPQ, HLTF, SUMO2, RYR1, CEBPB

Set: SP3
